# striatal neuron

Organism: Homo sapiens
Source: Harmonizome dataset TISSUES Text-mining Tissue Protein Expression Evidence Scores
Set type: tissue
Association: protein-tissue associations from automated text-mining of biomedical literature
Measurement: association by text-mining

Genes (231):
HTT, PENK, FOS, PVALB, DRD2, BDNF, TH, PDYN, CALB1, PPP1R1B, TAC1, CHAT, GRM5, RBFOX3, CREB1, GRIN2B, GAD2, GDNF, SST, RGS7BP, NPY, FOSB, CALB2, GRIA1, GRM1,
CNTF, RGS9, ADCY2, NTS, DAD1, ACHE, DDC, GRIA4, NGF, GYPE, CNR1, NTF4, OPRM1, GRIN1, PDE10A, GAD1, GSX2, CHRM4, TACR1, GNB5, GRM2, CASP3, GRIN2A, MAP2, SYNDIG1L,
ARRB2, TOR1A, SCLT1, ADORA2A, DRD1, GRIN2D, NTF3, CDK5, GCDH, ZDHHC17, NPS, RPS6KA5, MEIS2, WLS, MTCH1, JUN, SDF4, DCX, ARPP19, SCAMP5, GPSM1, ARFIP2, VPS13A, PDE7B, AKT1,
TAF1, PPP2R5D, AADAT, DLX1, NES, SLC18A2, STRN, EIF2AK3, INPP4A, GFAP, KCNJ4, SLC17A6, HAP1, BCL11B, GRIN2C, KDM5C, MOB4, FGF2, SLITRK5, CALM2, CALM3, CALM1, SIRT2, CHRM2, ITPR1,
GRK2, SLC35D3, GRIK1, HACE1, STRN4, HOMER2, CAMK2B, SYT9, FBXO3, MAPK3, TAF4, CCK, SCN4B, ARRB1, CAMK2G, HTRA2, DECR1, RGS7, SLC17A7, RGS9BP, EGR1, OPTN, SYT5, GRM4, SLC32A1,
KCNAB1, RHBDL1, SYN1, RGS2, HOMER1, BAX, MARCHF7, SH3KBP1, H3-7, CCKBR, H3-3B, H3-3A, IGF1, VIP, MAOB, GNAQ, METRN, GCH1, RASD2, RPL10A, NSUN2, GRK6, CASP6, KMO, ARPP21,
ANKRD23, NRTN, PTPN3, GPR6, ATXN3, RNMT, CXXC1, SYT1, SRC, MSH3, SYP, HTR7, TMTC1, SP8, GNA15, PSMC6, KCNJ14, PLA2G1B, TNFRSF21, GNA11, SCG2, GLB1, ENSA, ENO2, PSME3,
TP53, SYNPR, NFKBIA, PACSIN1, SPTBN2, TCERG1, BTRC, CAST, GAP43, DENR, MAPK8, MGAM, INSRR, DRAM1, ADORA1, HSPA4, ZNF266, ENDOG, LATS1, MLH3, REST, NOG, MAP4, CREBBP, NGFR,
MAPT, GABRD, PPIF, NGB, SHH, PDE1B, SHANK1, CHRDL2, HTR5A, RGS4, PDE2A, MAP1A, ISL1, OFD1, DNAH14, DNAH12, NCOR2, KCNA4, PTEN, BRWD1, NFKBIB, NFKBIE, PCDH10, MAP2K4, TRIP10,
DTX1, TACR3, SEMA3E, GRIA2, PRKCZ, SETDB1
